MP_ABNORMAL_DENDRITIC_CELL_ANTIGEN_PRESENTATION
Mus musculus, MSigDB 2026.2.Mm, Mammalian Phenotype Ontology

anomaly in the ability of dendritic cells to process and present antigen to T lymphocytes

Exact source: MP:0002455

Members (40):
Sema4a, Syk, Fcer1g, Skap2, Clec9a, Il13, Map3k8, Flt3l, Flt3, Unc93b1, Tapbp, Rab43, Batf3, Lilrb4a, Ifih1, Tarm1, Il4, Siglech, Hsp90aa1, Fcgr1, Cd74, H2-Ab1, Pdcd1lg2, Map3k14, Was,
Cd68, Fcgr3, Tnfsf4, Psmb8, Serpinb9, Il6st, Ifng, Clec1a, Marchf1, Map4k1, Apol7c, Tap1, Ctse, Cd1d1, Tnfrsf11b
